ciliary dyskinesia, primary, 40
Homo sapiens, GenCC gene-disease validity submissions

Identifier: MONDO:0032664

Genes (1):
- DNAH9 (dynein axonemal heavy chain 9): moderate (autosomal recessive, Ambry Genetics); definitive (autosomal recessive, ClinGen) PMID:19944400 PMID:22387996; strong (autosomal recessive, Labcorp Genetics (formerly Invitae)) PMID:30471717 PMID:30471718; definitive (autosomal recessive, G2P) PMID:30471717 PMID:30471718; 1 more
